TMEM182 (Homo sapiens): relations recorded in MSigDB transcription factor motif sets

TMEM182 has its expression controlled by EBF2; ESRRA; FOXA1; LEF1; MEF2A; PITX2; REPIN1; TFAP4; VSX1; ZNF384.